GO term: DNA ligase (ATP) activity
Species: Candida albicans SC5314
Database: Gene Ontology annotations
Description: Catalysis of the reaction: ATP + deoxyribonucleotide(n) + deoxyribonucleotide(m) = AMP + diphosphate + deoxyribonucleotide(n+m).
Identifier: GO:0003910
Parent terms: is a DNA ligase activity
Aspect: molecular function
Evidence codes: IBA biological aspect of ancestor

Genes annotated directly (2):
- CAALFM_C300830CA (DNA ligase (ATP)): enables, IBA
- LIG4 (DNA ligase (ATP)): enables, IBA
